Disease: type 1 diabetes mellitus 2
Species: Homo sapiens
Database: Rat Genome Database disease ontology annotations
Description: A type 1 diabetes mellitus that has material basis in autosomal dominant inheritance of mutation of the INS gene on chromosome 11p15.5.
Identifier: DOID:0110741
Synonyms: IDDM2; insulin-dependent diabetes mellitus 2; T1D2
Parent terms: is a autosomal dominant disease; is a inherited metabolic disorder; is a type 1 diabetes mellitus
Evidence codes: EXP inferred from experiment; IAGP association of genotype and phenotype; ISO sequence orthology; ISS sequence or structural similarity

Genes annotated directly (3):
- IGF2 (insulin like growth factor 2): ISS from MouseDO
- INS (insulin): EXP from CTD; IAGP from OMIM; IAGP from ClinVar PMID:20133622; 2 more
- LIPC (lipase C, hepatic type): IAGP from ClinVar PMID:12777476
